Relations of Homo sapiens MPTX1 in curated interaction databases, through Pathway Commons

MPTX1 interacts with ATP2A2 (IntAct/BioGRID) [PMID 30021884].